Organism: Homo sapiens
Source: Harmonizome dataset GeneRIF Biological Term Annotations
Set type: biological term
Association: gene-biological term associations from literature-supported statements describing functions of genes
Measurement: association by literature curation

Genes (2473):
KDM1A, RASD2, TACR1, HOXA5, PRKD1, PTTG1IP, PTPRZ1, NCOA3, UBC, USH2A, KLF2, SOX7, TSPAN6, SPATS1, CANX, RGS2, DIAPH1, SRPK1, GREM1, PRL, MEPE, ARHGAP10, MIR210, SREBF1, FAS,
GCNT1, LRP1, GRB10, GTF2H2, TMPRSS6, LGALS3BP, EP400, S100P, MAPK14, MIR200A, IRF3, CCAR2, TNFSF11, CCNA1, USP2, LITAF, GHRL, ISL1, MS4A2, AR, KLB, PRDX6, CD8B, LMNA, HAX1,
GTF2IRD1, RCC2, CFH, RXRA, SND1, CCN1, PRSS8, ST13, NSD2, TFEB, DDX25, ABCA1, CSNK1E, CKS2, NQO1, STIM1, MEF2A, ATG5, GLI2, ITCH, KDM2B, PROCR, MARK2, ARF1, PARD3,
LRRK2, CUL1, PLAUR, GMEB1, TNPO1, MIR7-3, CAPN3, PPP1R10, TP53, BRCA1, MTCH1, FOXJ1, RHOT1, ZBTB25, F2R, SNX4, TCF4, MIR378A, EFNA2, CNR2, CDC25A, IDO1, PKN2, ZNF143, RNU11,
AKT1S1, ALOX15B, BRCA2, PIP5K1B, ATR, SENP8, MUC20, SLC4A4, MAZ, FOXO1, UGT2B7, RAF1, RHEX, EPB41L3, USP22, RNF31, TRPM4, ZEB1, HSD3B2, MYD88, WWTR1, SOX2, ZNF436, BAG3, SERPINA10,
ARHGEF25, HDAC1, RHEB, TUB, DAXX, UPF1, EN2, MIR181D, IGFBP3, IBSP, ADCYAP1R1, SIN3A, DEPTOR, BAZ1B, MRTFA, BCL2L2, MC3R, IRAK2, SREBF2, GLS2, WWC1, WDR18, SCT, PTPN11, SH2B3,
MAPK7, ARPC1A, SARM1, SMURF1, MRC2, MAFA, KRT17, POMC, E2F3, MLLT3, TNFRSF6B, TNFSF15, PRKCD, EIF2A, NF1, ASPM, DCAF7, SFN, EAF2, MIR506, IFNB1, WNT3A, MED19, CDK5, CTTN,
IFRD1, KCNQ1, CXCL8, CDH1, RNF11, DPYSL2, AKT1, TLN1, PROS1, ST7L, HEMGN, SOD3, CDH3, TET2, SPAG5, BTG1, LTF, PRKDC, MIR7-2, GATA6, SMARCE1, PIWIL2, FOXP3, NDN, MIR140,
RACGAP1, CASP8, KCNK3, NOS3, CST3, SUMO4, RIPK3, PTHLH, TNFRSF11B, ADAMTS12, MIR137, MARCKS, NRAS, SOX9, GLI1, SMOC1, FADS1, PIM2, BAIAP2L1, ABL1, DBF4B, LRPPRC, CEACAM6, MIER1, REST,
FBXO7, MITF, MACROD1, ADAMTS17, RNF146, CASP3, ITPKC, BRK1, PDGFRA, CD28, ARHGEF6, ACKR3, SLC15A1, NFAT5, PLCB1, NEDD8, NEUROG3, CD160, BCCIP, MIR494, IL3, RELA, MIR214, GUCY1B1, MIR181A2,
TP73, SDC1, PRKCQ, SH3BP4, NOS1, CYBB, COL6A6, RNF4, CTBP1, REM2, TLR3, NHS, HLA-G, JAK1, CSF1R, MMP7, RBL2, IRF4, SLC8A3, CTCF, BCAR3, XRCC6, XAF1, FHL5, ADAMTS1,
SYVN1, FOXH1, RAB3GAP2, FOXD2, FBXL2, SLC2A9, KLK14, CTNND1, SUMO3, GUCY1A1, SRF, SLC15A2, RHOG, CDK6, MIR29B2, TGFB1I1, PTPRK, ANP32CP, JAK3, PGRMC2, FMR1, RHOA, PIK3C2B, KAT5, FOXA1,
MAGEC2, YY1, ARNT, WWP1, RPS19BP1, SULF1, TAF7, NCSTN, IDO2, PIAS3, FZR1, TICRR, GAGE2C, TNFRSF9, GSK3A, DLL4, HES1, MIR125B1, HCFC1, TNFRSF1A, SPHK1, LIPE, LHX3, BCL10, TFDP1,
PTPN1, FHL2, AKAP12, LARP7, CDT1, ZFYVE27, RCC1, PLD2, CAT, ENC1, ENPP3, CREB1, RBFOX1, DUSP2, HECW2, DCP1A, HTATIP2, PTK2B, TRIM25, F11R, CIP2A, TRIM59, IL24, HSP90AA2P, CYFIP1,
KCNIP3, BDNF, MIR632, GZMB, H3-3A, TANK, GRN, PLAGL2, USP10, DMAP1, NLK, CD14, SRC, ROCK2, DCUN1D1, ANGPT2, RTEL1, RNF168, CCNA2, FLT3, SKI, ELF3, PDE2A, TNFRSF13C, JUN,
PGM1, BDKRB2, CSNK2B, IKBKB, NKX2-5, TNFRSF10A, ANGPTL4, DNAJB6, ACVR1B, NXNL2, MIR329-1, RBM10, MYOG, PARK7, PTPRJ, MMP3, HDAC3, TOP1, RABL6, ADAMTS13, PLEKHA2, FAP, LIMK1, ILK, AURKC,
NDEL1, CRYAB, PLN, RAB3GAP1, VEGFC, GUSB, UBE2A, CCND2, TRIM38, SMAD3, PTK6, NOLC1, CCND3, PTP4A3, ATP6V1A, GNA13, MIR7-1, USP20, POT1, USP3, SPIB, PAK4, RGS16, PITX2, ZNF260,
SENP3, HNF1A, PCLAF, FOXD3, EEF1D, KLF3, HOXB7, CDC42, AKT3, CITED2, ZNF420, RNF111, NOS2, CAB39, TP53COR1, RAB11A, SETD1A, ZNF322, RGCC, MGMT, ATF1, SRSF6, APOH, RALA, MIR376A1,
RPS6KA1, EIF5A, RGS4, GDF11, BCL2L11, MYO1C, CCL5, PODN, SRGAP3, CYP7A1, ALS2, WWP2, CARD6, HMGA2, UBR5, CFHR4, SPI1, BAG5, PLEC, PAX4, CD300A, RER1, IGFBP5, AMER2, NR2C2,
UCN3, SOCS7, HSPBP1, IL31, FN1, MAL, BACH2, STMN1, SMN1, USP12, PDIA3, IFT54, MET, LIMK2, JAGN1, PCNA, RIN3, SHOX, PRKACA, TNFRSF11A, FGF23, IL25, RPS6KB1, RBPJ, KMT2E,
SRSF1, LDLR, TRIM27, NTRK2, SET, FZD7, BAIAP2, CXCR2, SNCA, ESRRA, API5, POU3F2, ATAD3A, UBQLN2, WNK1, ARHGAP26, SELENOS, PINK1, IL2RB, CDK4, ATP5MJ, ARFGAP1, CD81, DOCK4, UCHL3,
CLU, DUSP16, ATG9A, PAK2, FLI1, MUC4, PIK3R1, NFATC2, TPD52, HSF1, ECE1, SH3GLB1, INS, E2F4, PPP2R3A, P2RX4, CCNB1, NPPA, IL16, CTNND2, CDCP1, MST1R, PIP5K1C, MIR410, MYH9,
KLF11, NR1H2, VLDLR, DLGAP5, HHEX, MELK, CSNK2A1, CFL1, USF1, ANGPTL8, MASP1, SNCAIP, WNK3, UFD1, NCDN, PTN, SRPX2, SLPI, SMAD2, ESRP1, SAMHD1, MID1, WAS, MLXIPL, ILF3,
FES, WIPF1, MYOCD, ITGA5, ETS1, PAFAH1B1, ZNHIT1, RELN, PLA2G4E, EGR2, MIR206, DNAH1, RAP1A, XBP1, RXRG, BSCL2, LRRTM3, DVL1, BACH1, TSPAN8, DNAJC5, CNKSR2, LAT, MIR375, AKT2,
DDX5, PHACTR3, IL7, PCSK9, CD82, DLX1, CDH2, NET1, MIR204, TCHP, SCO2, RNH1, FZD6, HNRNPLL, VAV1, ARHGDIB, ESR2, HDAC4, EIF3F, ITGA2B, TCERG1, PHLDA1, PREP, SOCS6, PRMT1,
PLA2G2A, HDLBP, ZNF383, CLEC12A, EIF2AK3, CACNA1H, ROCK1, PIAS4, RFX3, FTO, MCIDAS, TXN, ITPR1, DDIT3, HTR2A, CDC25C, PEG3, DDX17, CD109, USP11, STAMBP, NBN, KITLG, FOSL1, G0S2,
TMPRSS11D, EGR1, RCHY1, SNIP1, NOTCH2, APOE, HMGCS1, IL15, RARA, AVPR2, FST, BMP2, SOCS3, NEDD4, HGS, CAV1, TEAD4, COL2A1, CRLF3, MGARP, MIR219A1, BNIP3, RANGRF, TRIM44, IL23A,
LRR1, CUEDC2, MMP14, IL10, PLAU, PPP1R1B, CTF1, IRS1, CCL11, TEX10, OSBPL2, HMGB1, RNF125, CDKN2C, C1QBP, DNAJA3, ABHD4, MSTN, SH2D1A, PRICKLE1, MTA3, VCAM1, LMO4, CGA, NUMB,
LINC-ROR, SERPINA1, KAZN, CTCFL, PPP1CC, ASF1A, F2RL1, MYOC, STC1, CCND1, GRK3, PDPK1, FUT2, CNR1, PPP5C, TRPM1, WEE1, PLTP, TNFRSF10B, TBX21, MAFB, IFNA1, UNC93B1, RCAN2, HNF4A,
CDC37, SLAMF6, RIT1, GAB2, MIR205, MPRIP, SLC2A4, DICER1, ENG, PTPRF, ZBTB7B, TOR1A, WRAP53, SLC16A1, TLR4, ZNF366, CAMK4, TRAIP, SLC5A5, BIRC5, IL2, SNCB, THBD, FRG1, RIC3,
TFF2, MIR542, RGS17, LAMP1, BTC, PDIA5, MIR126, DKK4, NBL1, ZNF638, BCR, PML, CTRC, S100A9, HIF3A, REPIN1, CENPH, ZNF24, HAVCR2, FGF6, RAB11B, NR1D1, C2, ZNF350, ELF5,
LRP2, MIR124-1, CCNC, THBS1, PTBP1, FTMT, PRDM1, FLNA, CNOT6, AICDA, DPP10, CES1, GOPC, MIR451A, GNB5, THG1L, DCLRE1C, CAND1, PRKAB1, IL21, NAMPT, HEXIM1, ERBB3, RASSF5, PIM1,
CRACR2A, PDCD6IP, BAG6, EDN1, TARDBP, PNPLA2, HSPA9, GSTM1, NACC2, PMAIP1, PLK4, HTT, MIR30B, HCLS1, CCN5, TBX5, P2RX1, CD40, ITGAM, DYRK1A, DNM2, TNIP1, FGF21, SUV39H1, STX1A,
IFNG, IWS1, COP1, HIF1AN, SCN5A, APOF, ARHGAP42, MMP10, SART3, RAN, APBA2, STRAP, RBM4, SP7, MVB12A, TLR7, NDRG1, ANXA2, MIR107, STAT6, BUD23, RGS5, JADE1, ALX1, ITGB6,
NFKB1, IL33, AFF2, TINF2, CREBBP, CD2AP, TNFRSF18, FGF5, GIMAP5, LMO3, TBCEL, TNFRSF14, RPS6KA3, SYNPO, BCL6, SLCO1B1, ETS2, PPARA, CNOT4, PRMT6, SQSTM1, MIR223, NUAK1, MIR34A, CASP10,
YBX3, AXIN1, KHDC3L, STK39, EDNRA, SF3A1, F9, DUSP1, GMFG, TBCB, CENPB, HSPA4, LCK, NLRP3, KCNE1, GALNT7, RAP1GAP, NR1I3, CYP17A1, ZNF197, EMILIN1, PROK1, MYCN, NEB, IGFBP7,
HCK, OTUD5, TRIM32, IGF2BP3, GABBR1, MC1R, CDK11A, SHC3, PTPN13, CKMT1A, MAST2, ITSN1, MIR200B, CREB3, ARG2, TSHZ1, IQGAP1, TCF7L2, LDHB, DAAM1, ID1, PRKCH, CDAN1, MIR27A, SOST,
IFNAR1, PROKR2, SOCS1, KLF4, ASCL2, RB1CC1, ZFP42, SGTA, GOLGA4, CCDC88B, ITGB5, NEDD4L, HLX, DKK3, CTNNB1, ARHGEF9, SULF2, F3, PTPN6, ANKRD1, CASP2, PPP4C, ROR2, WNT10B, VPS33B,
MCAM, RPGR, VCL, TFPT, PJA2, STC2, LRIG1, PDIA2, ANKHD1, PCMT1, WASL, FNBP1L, LRP1B, SLC2A5, RFC1, TLR2, MASP2, LRRFIP2, PTPRN, VRK2, MUL1, CXCR4, IFT57, IER3, SIAH1,
TNFRSF12A, TNFAIP6, CBL, ZBTB17, AKR1B10, THAP11, TMED10, HDAC10, MIR372, SRCIN1, EVA1A, COL1A2, NPHP4, CCDC50, ESRRG, RLIM, HINT1, PAX3, UXT, ARHGEF11, PTPRB, PCBP1, SINHCAF, GCM2, FUBP1,
TSHR, EHMT2, VPS13A, PHLPP2, DPYD, RGMB, LYST, COLEC11, IFNA2, LTB4R2, IGF2, PHB1, WNT16, ASB3, CACNA1G, PLD1, SLA2, TNC, TUT4, HSPB1, GORAB, DSTN, NAA10, CTNNA1, TBK1,
TFR2, CXADR, EIF4E, PPARG, AMH, MMP9, SART1, ADAM9, IRF2BP2, LEP, MIR26A1, PNKD, PARP6, ADCYAP1, BRD4, TTBK2, ORC1, ZXDC, IBTK, TAX1BP3, SLC4A7, BIRC3, CDK9, RHOT2, ABCG5,
MOB2, MIR548D1, FERMT2, ADORA2B, CLSPN, CUL9, ERF, VWF, ARHGDIA, ABI1, MIR224, SERP1, HPSE, CHAT, YWHAQ, GHR, PAGE4, LIF, RETN, HLA-DQA1, DOK4, IRAK3, HGF, MSL1, INHBA,
FKBP8, MIR302A, ITGB2, VGLL4, SHC1, USP4, TFF3, CHRFAM7A, MAP3K11, CUL4A, FOXQ1, KLK2, UCHL1, OPTN, MARCHF1, TLR9, TNKS2, HOXB2, TRAF3IP2, HES6, CNTF, CASP4, GPNMB, ANGPT4, BORA,
PIK3CD, PAIP2, SIX3, IL1R1, CCNT1, TAF1, TMBIM6, PTH1R, EPS8, ARHGEF12, CHUK, STAT2, FBXO4, IL5, DOCK7, RACK1, HCRT, ERN1, MRLN, PPARGC1B, NFE2L2, CPB2, GPR65, HDAC6, YWHAZ,
IL1B, TGFB1, EEF1A1, NRG1, FDCSP, ULK3, ECD, EGFR, GNRHR, PRDM9, TRIB1, MCPH1, RNF41, REL, SCYL1, PHACTR1, SCRIB, SRSF3, APPL2, SPATS2L, ATOX1, KHDRBS1, TIAM1, HDAC2, ATP2B4,
MIR29B1, SORT1, EMILIN2, NEU3, LRRC4, PPARGC1A, WSB2, EFEMP1, IKBKE, EGLN2, VCP, ZC3H12A, ACACA, GDNF, GOLGA2, NFYA, NEDD9, PRNP, CEP126, PARP1, MGAT5B, RANBP9, MAP2K4, PPP1R1A, GPSM3,
LPAR1, ECT2, FOXO3, PTPRC, PIK3CA, NEK4, FHL1, HMOX1, PIAS1, PDK2, SIRT7, SLC39A1, RASSF1, CNBP, ANKRD2, SDF4, CP, KCNMA1, QKI, FMOD, SPDEF, YY2, SPP1, MIR330, PFKFB2,
GPRASP1, CXCL12, CCR5, RBP2, FOS, RPS25, GRK2, HP, ZFYVE21, MYBPC3, VASH1, PPM1B, EBF1, SOD1, FLII, TRIM28, FOXC2, PAK5, CDK1, TXNRD1, GRIK2, PGF, SETD7, C4BPA, CR2,
SNAI1, C1GALT1C1, CNKSR1, TFAP2A, FLT1, NOL7, TSC2, HDGF, TMED2, NR0B1, RAB5A, MIR138-1, STX16, HNRNPA3, ABCC4, GJA1, ZNF622, PTGS2, RUNX3, NOTCH3, CDK2AP1, ALDH1A1, ARHGEF26, NELFCD, ASPH,
NHERF2, LTBR, SERPINF1, SATB2, LETMD1, FGF7, KAT2A, MLH1, NINL, ELF2, IREB2, DERL1, NDUFAF4, MSX2, INHBC, PIK3C3, ZBTB35, RHEBL1, CRX, BAG4, MAP3K2, AKIP1, MIR34C, COL1A1, PF4,
KIT, MAP4K1, CYLD, CCNDBP1, SLC39A6, TERF2, GTSE1, HBG1, MEGF10, MIR379, FAF1, ARRB2, HNRNPU, CTPS1, KLRK1, CHRM3, PPP2R2A, MIR33B, CBLL1, LPIN1, CGB3, TRAF3, RTN4, ITGB1BP1, KIF7,
ACE, CSF3, NAPA, TF, DEFA3, CLPX, EGF, CD46, AKR1B1, LCT, BRIP1, OGFR, DAPK1, BCHE, NR5A1, PLA2G4A, PKP1, MIR155, KCNJ2, MEN1, LTBP1, AURKB, MIR24-1, KL, OSBPL8,
MAP3K5, MIR185, PRDM2, PTX3, MBD2, NEWENTRY, SHKBP1, MEF2D, STX6, MAVS, EIF2AK1, TNIP3, VPS4A, ZMYM2, STK11, MIXL1, C1QTNF4, KIF23, MIR148A, EPHA2, PKD1, MIR141, SSBP2, MDM4, MIR301A,
NUDC, TIA1, RGS13, TBC1D10C, PAWR, GSN, CMTM8, IGF1R, TMSB4X, RUNX1, DDB1, EZH2, TRAF2, ZNF148, RND3, ABCG2, PGR, FPR2, ZFP91, IRF2BPL, TSLP, BCL2L1, EIF4A1, CSNK2A2, KLF13,
SAC3D1, KLF5, TREML1, PXN, CENPF, ATG4B, VTCN1, SMARCA4, MIR181A1, ELF4, AXIN2, PRDX5, PRDX3, MAP3K14, NEU1, GIT1, CDH17, ELAVL1, RAB7A, E2F1, MIR153-2, CARD11, YBX1, PLAGL1, FBXO22,
MIR363, TNFSF12, CEP192, ADAM17, C1QTNF1, MAP2K7, HSPA5, PRR7, MIR149, THAP12, SGPL1, GNRH1, MIR221, TNFSF13B, FBXO40, TES, APBB1, STXBP2, NAB2, RHAG, AURKA, MIRLET7F1, SERPINB2, PDE4D, CHRNA7,
FBXO31, ZFHX3, MIR15B, TCIM, HSP90AA1, GNAS, NOTCH1, GRK5, GPC3, ELAVL4, MAPT, CD151, CDCA8, UBQLN1, BEX2, TNFSF14, PDCD1, GMNN, ZW10, NRF1, HTRA2, MTERF1, SMAD1, BCAR1, CDC7,
CCNG2, SNCG, NCS1, KLF6, TICAM1, MAPK1, COMMD1, NGFR, ETV4, UGT1A, APEX1, NRIP1, GRB14, HIF1A, CAPN2, PCGF2, NR2F2, CAVIN1, NCK1, MIR1291, HNRNPA2B1, DNMT1, IL11, OSBPL9, KCTD20,
KCNH2, MSI1, OSTN, ZFP36L1, RBX1, INSM1, SLC47A1, PIK3CG, ZFP36, MIR21, ERCC1, CREBZF, MIR519C, TNFSF10, MMP1, NHERF1, POU5F1, JUP, MARK3, PSMD10, IGF1, ADRB2, SH3KBP1, NOC3L, PRKCSH,
CSK, ATP2A2, ITGA4, HERC2, ARID5A, CHAC1, MECP2, IL1RN, HBEGF, TNF, ATF4, GNRH2, PRMT5, TAGLN, MALAT1, PYY, ZNF300, SMAD7, SHH, ANP32A, CSF2, BACE1, LATS2, CHID1, AIPL1,
WDR77, ITGB4, NFATC2IP, AGAP2, MAD2L1, DMRT1, MIR29A, SALL4, DAB2, GCKR, RASA1, TIMP1, MIR383, FOXO4, IL21R, KMT5B, PTBP3, MADD, MICU1, KLHL20, ATAD3B, DKK1, HSPA8, ICAM1, FABP4,
SLIT2, DDX3X, TM6SF2, MIR219A2, CDKN2B, MAP3K7, VEGFA, FGFR4, MIR101-1, MTOR, CDCA7, CXCL14, KRTDAP, RHOH, HDAC5, CTSB, ACKR2, SEPTIN7, NR4A2, SNAI2, FGF19, PRKCZ, CASP1, ADAM15, NR2E1,
CRELD2, TOR2A, PMP22, PRKRA, CFLAR, ANAPC11, SP1, VNN2, ATF6, TP53BP1, MIR125A, B4GALT2, AIFM1, ARHGAP15, ASB2, WLS, STARD13, MIR199A1, ACVRL1, PTPN2, TSC22D3, SCNN1A, TOPBP1, PRKCE, PPP2R5D,
TRAP1, FSTL3, NOS1AP, TRAF1, WNT5A, HMGA1, DLC1, HSP90B1, XIAP, MIR100, CDC42SE2, MIR24-2, RAP1B, ABCC5, FKBP3, DUSP6, PNN, MAPK3, SLC6A3, TRPM7, HMGCR, SIRT1, SCIMP, ZBTB16, ATP5IF1,
NR0B2, PINX1, ZFAT, CAMK2G, NUPR1, NR4A1, STXBP3, MIR128-1, SLC1A1, MIR548D2, GADD45G, ERP29, LAMA2, CRP, CEBPD, TDG, CD2BP2, LGALS3, STYX, TBC1D4, DGKA, S1PR2, SMURF2, HNRNPA1, KIF11,
SIRT2, CENPT, TP63, RPS27, GPER1, CBLC, MTHFR, PROX1, RUNX2, MDC1, CAV3, GH1, PLK1, WBP11, LPAR3, ERBB4, NXNL1, FNTA, RBBP6, TCF21, IL33R, GATA4, CPAP, ITGA6, ELF1,
CAPN1, HAPLN1, FAM3B, PTCH1, YWHAE, ATF2, PMCH, SLC24A5, ENPP2, PRKAA2, RAB11FIP5, DRD2, CDC23, GFI1B, MIR144, MIR365A, SH3BGRL3, SGK1, DDR1, FUT7, RIGI, DDIT4, PAK1, MIR125B2, AGT,
PI4K2A, NR5A2, FKBP4, CREM, PPFIA1, IL1A, IL17A, CCSER1, CBS, RDX, BMPER, STIP1, GNL3, TREM1, TERF1, CCDC134, PRKN, CD99, CD300LF, NFE2L3, TRIM29, MICALL1, RIPK2, CERK, IL13,
ARL8B, STAT5A, NODAL, MIR421, TOM1L1, PRKCA, IRS2, EPAS1, NFKBIZ, NACC1, DGKZ, NPLOC4, FBLIM1, TBX3, NUB1, BTF3, LPAR5, NCOA1, TRIM68, LIPC, ISG15, NANOG, CELF2, FCER1A, IRF1,
MYCBP2, PREX2, STIL, FOXA2, BMP4, CDIP1, PTK2, MIR483, PIK3IP1, CD59, HDAC7, IL6, ST3GAL1, ZMAT3, DBI, STK38L, MKNK1, NOB1, ENAH, MIR199A2, ACTN4, HK2, SRY, SALL2, BIRC7,
MAPKAPK2, ITGAL, PAK6, BRD3, VRK1, CTSH, NR1H3, CIDEC, GAK, BMP6, SCN8A, PHF11, PSME3, THRB, S1PR1, GRB2, HNRNPC, KIF1B, SLC9A1, ARHGEF28, SERPINB13, HNRNPH1P3, MEF2C, MIR153-1, PPM1G,
CDKN2AIP, FCAR, CYP2A6, ERO1A, NR1I2, STAT3, DVL3, LGALS1, PPM1D, DLG1, CD34, KLF15, VIM, RHOC, RASGRP1, ARHGEF1, SPARCL1, SLC5A1, UGCG, MUC1, ANKRD17, STK35, MFN2, NME1, TFPI2,
SOX17, IL2RA, FER, ASCL1, SKAP1, MEIS1, NOD2, PLG, UBE3A, ITGB3, EREG, CENPW, FYB1, MAP3K8, TRIM22, NME2, SCNN1B, ZNHIT3, OXT, CDX2, PDK1, MMP2, ASAP1, PTPN22, MME,
ERBB2, ITGA9, CDK2, ERRFI1, KLF14, TNFAIP3, RPL11, NLRP2, NCF2, SOX4, CFI, CIB1, SYK, CX3CL1, USP45, RBL1, CDKN1B, FLOT2, CLTC, CALR, MAPK8IP3, LYN, HUWE1, CCDC125, ALOX5,
KRAS, RCAN3, TFAP2C, IKBKG, SLN, EPHB2, CDC73, FRS2, DNAJC2, CD44, POU2F1, YAP1, TLX1, SLC26A9, NKAP, MYBBP1A, ZNF418, IL13RA2, WASF2, RAVER1, COPS5, EMP1, SNTA1, MIR222, DET1,
TERT, APPL1, PTEN, MIR218-1, PELO, WT1, CKAP4, AIRE, RBMX, PDCD4, RIT2, MIF, DEFA1, ERBIN, CXCL1, BRD2, MIR181B1, DDAH2, MIR26B, HMBOX1, TFG, PCP4, APC2, TRAFD1, LOXL2,
PODXL, MYBL2, GADD45A, USP21, JDP2, SGMS1, MIR373, EBAG9, GFRA1, GSTP1, SOAT2, TMEM8B, MAP2K1, SOX3, SCNN1G, RNASEL, TMEM67, IL32, GCG, BAP1, ERH, EFNA1, RAD23A, BAX, LGALS12,
KIFBP, RET, CDH13, PALB2, P2RX7, EPHA5, AGTR1, MIR132, FHOD1, ACD, EGLN1, AGER, NLRP7, STK40, MARK4, LAMC2, GATA1, FLT4, EP300, MIR122, PPP1R8, PELP1, PDX1, NEUROD1, PAEP,
SUMO2, PDLIM1, CETP, E4F1, PDZK1, NUCB2, ARRB1, TYROBP, BRMS1, NTN1, CDX1, PRLHR, MIR326, MIR31, ISX, CNOT7, AHRR, BMP7, KCNA5, ADCY10, MATK, CFTR, PDXP, ITGAV, RRAS,
ADRB3, TACSTD2, ZBP1, CLN9, TRIB3, GP6, PTTG1, LILRA4, RB1, TWIST1, FURIN, MIR320A, USP8, VDR, DTL, LMTK2, CEACAM3, MUC5AC, SPINK1, MIR195, NPTN-IT1, RNASET2, PPP2CA, ORAI1, HERC5,
CHRNA1, PLSCR3, LGALS7, CD207, RELB, COPS6, BCL2L12, KDR, CHD7, ZMYND11, HNF1B, ADORA2A, TBPL1, FGFR1, MAP2K2, WTAP, BLVRA, FLG, SORL1, TNIP2, MAPK8IP1, SUPT16H, RBM38, NUCB1, TYR,
MIR146B, TGFB3, CTLA4, DSG3, ESR1, VAPA, ERLIN2, PSMD13, SLC1A3, MIR17, CCL2, TXK, MIR9-1, RNF167, ZBTB33, CCL20, UGT2B17, LDB2, TERF2IP, CDKN1C, STAT5B, MTA1, CIAO2B, CTH, TCF3,
KALRN, PLA2G6, TIGAR, TFPI, BRF1, DPAGT1, TXNIP, ANXA1, CNOT6L, GATA2, STAMBPL1, H19, SFRP1, CDK8, SERPINE1, NCOA4, PEA15, HAUS1, BTK, MAPK15, NPM1, PIN1, UHRF1, DRAM1, NR2E3,
DDR2, IL4, STING1, MYOD1, CKS1B, HSPB2, SVIP, IL7R, DUSP14, RIOK3, CYGB, HSPA1B, PRF1, STAT1, JUNB, TNKS, APC, SERPINE2, CYSLTR1, ANGPT1, LATS1, HOXA9, SS18, ASAH1, TAC3,
MOB1A, LIN28B, S100A10, PDCL, UGT2B15, EIF4EBP1, CCN4, SVEP1, PTPA, MYLK, GATA3, SPARC, CAMP, AHR, TGIF1, ABCB11, IL22, TFAP4, SPRY2, FGFR3, HBG2, BIRC6, MDM2, ZC3H12D, EIF2AK2,
RGS9, GRPR, RAC1, FOSL2, HSPA1A, HAMP, MIR145, OTUD7B, ERCC4, S100A8, RPS19, APLN, CEBPA, CBLB, EGLN3, UBE2I, NPPB, FMNL3, KCNJ4, PRKG1, SDCBP, MYC, INPP5D, MIR1236, CYP3A4,
TUG1, STK38, SPINT1, DUSP15, LDOC1, CORT, YWHAB, CC2D1A, MIR150, ELK1, TYRO3, RGS3, MIR200C, CRK, PTGFR, HIPK2, FBLN1, NLRP10, LAMB3, CDK5RAP3, HINFP, BBC3, CIT, NOX4, CDKN2D,
CENPA, MYB, NR3C1, ABCC2, TOPORS, ADAM10, CHEK1, NELL1, SMYD3, RNF5, VCX3A, PIK3CB, NLRX1, PVT1, DAP, CYP11B2, CCR2, RAB1A, PRKAA1, PPIA, ARHGEF7, CACNB3, RNF187, ANPEP, FBXW7,
RPL23, CTSL, COPA, SSH1, TTR, GTF2I, LAMA3, TRIM13, USP15, TRIM16, GPR55, KCNMB1, MIR28, ZIC2, PRDX2, MAPK8, BECN1, DUSP4, CLOCK, CCNB1IP1, BCL2, BTRC, H2AX, CDH5, TRPV4,
MECOM, C5, PDCD10, NOP53, AURKAIP1, ACLY, STAP2, PAK3, TAF3, IFI16, SPR, ING1, WDR26, TYMS, WNT1, SMPD3, SMO, PDGFRB, ACTA1, MDK, TK1, JMJD1C, MIR211, ALCAM, DUSP22,
SP3, SPRED2, ODC1, ARHGAP22, ARHGEF2, USP17L2, SEC14L1, MIR130A, TBXT, CEACAM1, EPHB4, FOXM1, MAP3K12, MIR96, DDX39B, PRLR, RFWD3, PELI3, NR6A1, MIR127, SFRP4, WAPL, RNF207, CDKN1A, KLK1,
CERT1, GAGE2A, AHCYL1, POU2F2, MIR181C, DAPK3, RAI1, KCNJ1, AMBRA1, FGF8, FBP1, HRAS, MIR146A, SLC6A4, FGD1, SCGB1A1, SLC6A12, SDC4, CILK1, SIK1, CASP9, TUT1, FBXW8, SERPINA5, BGLAP,
SKP2, ABCB6, TRIM4, PAX5, LAT2, MIR33A, RORA, MIRLET7A1, MEX3B, ADRB1, LAIR1, TAFAZZIN, HSPG2, CYTH1, IL15RA, FCER2, ADIPOQ, TMBIM4, PTH, MEOX2, ZNF639, EPSTI1, SUMO1, MIR143, TBX20,
REEP3, NCOR1, MIR30A, ZNF217, NRBP1, INCENP, CCDC88A, CKLF, ATF7, VHL, MIR217, SMAD4, JAK2, PPP1R13L, CEMIP2, CCN3, ATM, SNRPE, CEP55, ATF3, CST6, DBF4, MIR22, CD74, SOCS2,
CEBPB, EFNB2, MCL1, TRAF6, GCLC, SGK3, SNX10, SLC2A1, MIR630, IGFBP2, LEF1, KLF9, ACTR5, MAP3K21, FTCD, TRIM24, NOX1, RTN2, MAP3K1, KIF4A, SPAG8, CLCN3, PTPN9, MTDH, KCNJ8,
TAL1, GDF15, PRDM14, TP53BP2, ID2, CASP6, SIVA1, RNF8, ING2, ROBO4, CBR1, PDCD1LG2, IL27, HIPK1, MIR16-1, CARM1, NLRC5, BMI1, RGS18, PSME1, SMPD1, APP, TOLLIP, STUB1, TARBP2,
UPF3B, SIRT3, P4HB, NLRP12, CKMT1B, DOCK3, LOX, CDKN2A, GNMT, IFRD2, CCN2, ZEB2, ABCB1, RCAN1, ZBTB7A, SATB1, BCOR, ATF5, GAGE12I, PAAF1, ITPR3, GSK3B, UCP2, PGGT1B, ZNF267,
BRAP, PPARD, TRA2B, SUFU, RBFOX2, IL17RD, STK3, BMP1, PPRC1, LOXL4, PPP2R5A, ITGB1, BRAF, FGF14, CYP8B1, LZTFL1, CASP12, SH3PXD2A, KDM5B, PIP, MT-ND1, CARD17P, RICTOR

Gene set: regulator
